Organism: Homo sapiens
Source: miEAA, miRWalk GO mature

microRNAs (120):
hsa-let-7a-5p, hsa-let-7b-5p, hsa-let-7d-5p, hsa-let-7f-5p, hsa-let-7i-5p, hsa-miR-1-3p, hsa-miR-100-5p, hsa-miR-101-3p, hsa-miR-103a-3p, hsa-miR-106a-5p, hsa-miR-106b-3p, hsa-miR-106b-5p, hsa-miR-10a-5p, hsa-miR-1180-3p, hsa-miR-122-5p, hsa-miR-1224-5p, hsa-miR-124-3p, hsa-miR-125a-5p, hsa-miR-125b-5p, hsa-miR-126-3p, hsa-miR-1260b, hsa-miR-128-3p, hsa-miR-1303, hsa-miR-130a-3p, hsa-miR-130b-3p,
hsa-miR-132-3p, hsa-miR-141-3p, hsa-miR-143-3p, hsa-miR-145-5p, hsa-miR-146a-5p, hsa-miR-148b-3p, hsa-miR-149-5p, hsa-miR-155-5p, hsa-miR-15a-5p, hsa-miR-16-5p, hsa-miR-17-5p, hsa-miR-181a-5p, hsa-miR-181d-5p, hsa-miR-182-5p, hsa-miR-184, hsa-miR-186-5p, hsa-miR-18a-3p, hsa-miR-18a-5p, hsa-miR-191-5p, hsa-miR-1914-5p, hsa-miR-192-5p, hsa-miR-193b-3p, hsa-miR-196a-5p, hsa-miR-197-3p, hsa-miR-19b-3p,
hsa-miR-200a-3p, hsa-miR-200b-3p, hsa-miR-200c-3p, hsa-miR-203a-3p, hsa-miR-204-5p, hsa-miR-205-5p, hsa-miR-20a-5p, hsa-miR-21-5p, hsa-miR-211-5p, hsa-miR-214-3p, hsa-miR-215-5p, hsa-miR-22-3p, hsa-miR-221-3p, hsa-miR-222-3p, hsa-miR-23b-3p, hsa-miR-24-3p, hsa-miR-25-3p, hsa-miR-26a-5p, hsa-miR-26b-3p, hsa-miR-26b-5p, hsa-miR-27b-3p, hsa-miR-28-3p, hsa-miR-28-5p, hsa-miR-296-3p, hsa-miR-29a-3p,
hsa-miR-30a-5p, hsa-miR-30b-5p, hsa-miR-30c-5p, hsa-miR-3187-3p, hsa-miR-320a-3p, hsa-miR-320b, hsa-miR-320c, hsa-miR-324-3p, hsa-miR-326, hsa-miR-328-3p, hsa-miR-331-3p, hsa-miR-335-5p, hsa-miR-33a-5p, hsa-miR-342-3p, hsa-miR-34a-5p, hsa-miR-3620-3p, hsa-miR-373-3p, hsa-miR-375-3p, hsa-miR-378a-3p, hsa-miR-378a-5p, hsa-miR-421, hsa-miR-423-3p, hsa-miR-423-5p, hsa-miR-425-5p, hsa-miR-429,
hsa-miR-455-3p, hsa-miR-484, hsa-miR-500a-5p, hsa-miR-520c-3p, hsa-miR-532-3p, hsa-miR-615-3p, hsa-miR-652-3p, hsa-miR-671-5p, hsa-miR-7-5p, hsa-miR-744-5p, hsa-miR-769-3p, hsa-miR-877-3p, hsa-miR-877-5p, hsa-miR-9-5p, hsa-miR-92a-3p, hsa-miR-92b-3p, hsa-miR-93-5p, hsa-miR-940, hsa-miR-95-3p, hsa-miR-98-5p

microRNA set: GO0006897 endocytosis
